GP5d
Homo sapiens, Harmonizome dataset Sanger Dependency Map Cancer Cell Line Proteomics

cell line derived from Colorectal Carcinoma Tumour (Cell Model Passports, SIDM00537)

Link: https://cellmodelpassports.sanger.ac.uk/passports/SIDM00537
Set type: cell line
Association: gene-cell line associations by differential expression of genes across cell lines
Measurement: protein expression by mass spectrometry

Higher abundance (99):
ABHD11, ACAA2, ACADM, ACADS, ACSF2, ACSM3, AGPAT5, ALDH18A1, ALDH1A2, ALDH1B1, ALDH2, ATP1A1, ATP1B1, BCKDHA, BCKDHB, BDH1, BTBD8, CCDC6, CENPF, CHD6, CISD1, DDX19A, DLG3, DNAH9, ECHDC3,
ECHS1, EPHB4, EPHX2, GFPT1, GOLIM4, GPHN, GRPEL1, GSTM3, HAAO, HADH, HAUS3, IDE, IDH1, IGHG3, INTS5, IVD, LETM1, LGALS4, LLGL2, LOC105369582, LOC105375028, LOC105377427, LOC440792, LRPPRC, MCAT,
MCCC1, MCCC2, ME2, MEN1, METAP1, MGST3, MLEC, MRPS14, MRPS33, MRPS35, MRRF, MT-ATP6, MTPAP, NID1, NUCLEOLINP2, OSBP, PCBD1, PDHA1, PDHB, PDHX, PDSS2, PDXK, PEPD, PFKL, PLCB3,
PMM2, POF1B, PPA2, PRDX5, PTBP3, PXMP2, RIN1, RNPEP, SCO1, SHPK, SIAE, SLC12A2, SLC27A1, SRPK1, SUCLG1, SUOX, SUPV3L1, THNSL1, TIMM44, TST, TTC19, UXS1, VPS26A, VPS35

Lower abundance (98):
SPC24 SHCBP1 MRGBP GALNT1 SLC35F6 DDX50 ADAR SMC1A BASP1 SH3BP4 HSPB1 PPM1F RAB3GAP2 SLC9A6 PRIM1 BRD8 TCAF1 ARMCX4 MTERF3 APOE LAMC3 TTC33 MARCKS PDCL TOX3
SP100 ADAP1 RHOD TMEM165 PURB GPR15 SLTM AP2A2 CIP2A TTTY16 FRYL CEACAM1 RBBP5 DPYD IFI35 ALG13 FXR2 MYO1F KIDINS220 HIPK2 SPAG9 PPP1R10 HIRIP3 ZGPAT POLR3K
RAB3GAP1 GID8 GALNT5 EVPL MSH6 CCDC171 PTP4A1 PHGDH LOC105375357 UFSP2 OSBPL8 CCDC85C RAD21 INPP4B IFNGR1 C1orf159 SLC25A22 ZNF638 TMX3 NMT2 B4GALT7 ARHGAP21 CHPT1 SFSWAP DNLZ
CENPC FKBP8 IRF2BPL TBC1D22A PLS3 DOCK2 RALGAPB SHB JUND TMOD1 PCF11 PEX1 VPS13A CEP170B VTI1B LAMC1 HKDC1 MKLN1 HECTD1 SPAG7 IL18 TAF10 BLOC1S5
